# PMC7181746-41467 2020 15886 MOESM8 ESM.xlsx-Patient 10 CCF-Affected Genes PITX1

Organism: Homo sapiens
Source: Enrichr library Rummagene transcription factors
Set type: gene sets mined from supplementary tables of open-access papers
Resource: https://rummagene.com/

Genes (208):
TPCN1, EYA1, RRP15, ABCC3, C3, ROCK2, RGS21, USO1, NADK2, VPS50, HNMT, NDC1, ANK3, CLEC16A, LRTM3, AKR1B10, PTPRT, PNMA8A, CDON, SEPTIN9, RSU1, GABRB3, OSBPL1A, HTR7, DPP6,
ZFAND6, MAFB, GRIN2D, CHRNB2, INVS, SLC7A14, SPEF2, GRIA1, LHX9, ANKRD50, MPP4, PLXNC1, PCSK5, SWT1, BOC, CSMD1, NRSN1, DLGAP2, POMT1, LRP1B, RNF217, TRPS1, ZNF454, DSC1, APC,
PIK3CB, ATP12A, KRAS, USP15, YME1L1, DIAPH1, SBK3, CDH8, MCM6, CSMD3, SPHKAP, MAGI1, RAB19, ATP10D, SEC24D, TP53, ELOVL7, FSIP2, EP400, CYP4F3, DNAH5, MTPAP, NYAP2, GRIA4, DYNC2H1,
DNAJB2, CLIC6, LAD1, NPR3, MMP9, WWP1, CDH4, TTN, HOXC13, PDLIM3, DCC, ANKRD28, SCN3B, SALL3, FAM135B, BRWD1, TF, SLF2, GRM6, DLG2, SLCO1C1, FREM2, ADAM12, ABCA3, DENND5B,
NPLOC4, DOK5, PCDH9, TACR3, CSPG5, TEKT5, F10, AKAP6, CAB39L, FYCO1, WDR41, LPAR1, GOLM1, ZDHHC11B, LAMA1, TMEM131L, COTL1, POT1, ATP2B2, WSCD2, KCNA3, CCNG2, SCIN, HNRNPR, TET2,
LPIN3, ABCC4, RWDD2B, ATP8A2, PIKFYVE, BCR, STK33, TFAP2C, IL12RB2, CALN1, TTLL4, NF1, KCNJ14, ABAT, DNAAF9, CHD7, RBM5, SLC9C1, SLC35B4, EXOC5, OR4D2, ITPR2, APLF, COL19A1, CAV2,
MYLK4, SHE, FRMD4B, SOX6, SH3GL3, XDH, HYDIN, PHLDB2, AADACL4, DNM2, SHROOM3, BIRC2, TMPRSS11D, AQP11, ADARB2, NTRK2, LIFR, OR10J5, ARHGEF10, DNAH9, PRDM9, DCLK1, ZDHHC11, NUDT15, RNF115,
PTGS2, DST, EBF4, PREX2, KCNMA1, TUT4, RXFP1, IL10, AP2B1, SLC6A1, WDR19, PCDHGA1, TDRD5, TENM4, PRDM7, CCDC63, CNTNAP5, USH2A, FER, PKD1L1, OTUD4, MASP2, FRAS1, PGM2L1, NCKAP1,
BMPR1A, KBTBD12, TERT, OPA1, ARHGEF28, GLB1L3, COL11A1, AKR1B15

Study: PMC7181746
